Organism: Homo sapiens
Source: ChEA3 tissue library, brain
Content: genes co-expressed with the factor in samples of this tissue

Co-expressed genes (300):
PTP4A1P4, RP11-12P19.2, RP1-3E10.2, RP11-93I21.2, TOMM70, ANXA8, NPM1P47, HYCC2, SNX25, ARID4B, OR6R2P, RIGI, ACTBP11, ASAP1, BRWD1, RP6-218J18.2, SEPTIN7P8, MTCO2P2, PGK1P2, TKTL1, ATP5F1AP7, SNTN, PPWD1, BCLAF1, RPL7P26,
EFCAB7, RP11-389O22.4, RPL7P38, ANXA8L1, GJD4, STRN3, RP11-606M12.1, IQCK, EAF1, FAM120B, BICD2, RP3-406A7.1, SAMD4A, SKA2, HS6ST3, RP11-458D21.5, DAZAP2P1, RNF2, PPIAP21, RP11-113D6.10, FNIP1, EIF3FP3, RP11-52I18.1, HMCN2, RP11-804H8.5,
RGPD3, TNFSF9, ABCA17P, UFSP2, KBTBD7, ARHGAP19-SLIT1, HNRNPKP3, ZNF2, RP11-43P5.1, RP11-435F17.1, ACVR2B, TFAP2C, LRRC17, AP002962.1, HLA-K, CLEC4E, RP11-17M15.2, SPATA31A7, HSPB9, ZNF695, MAN2B2, BRD7P5, POU2F3, GLCCI1, RP11-515E23.1,
H3P16, TLE1, TMPRSS11B, SIPA1L3, VNN3P, CTPS2, AIPL1, PPP1CB, ANKRD62, RPL30P14, RRAGD, CCNJ, NELFCD, PCMTD1, PDCD4, SEPTIN7P9, HSD17B7, DDX12P, MS4A7, GABPB1, HSD17B7P2, USP30, KLRK1, GYG2P1, TSPAN19,
LRRFIP2, LYSMD1, ZFX, RPL7P8, CEACAM1, TMEM175, LRRC37A17P, FADS6, TMTC3, THUMPD3, EYA3, ALG10B, FZD8, PCED1A, DMC1, SALL4, SGMS2, ANKRD13C, TIAL1, NR6A1, SHISA2, AC073610.5, AC006539.2, FBXL8, DCUN1D1,
AC007906.1, PLEKHD1, ZFAND1, C16orf54, OR4A14P, NPM1P39, SLC26A8, SKIDA1, LGSN, MR1, H4C15, PRORSD1P, DCDC1, MARCKSL1P2, WASHC3, EEF1A1P9, WIPF3, TTC1, CALML4, SYNE2, PIP5KL1, RP11-628J14.1, TBC1D27P, CDC26, CRTAM,
RP3-486I3.4, CTF1, LDAF1, RPL21P120, TRA2A, SELL, LA16C-3G11.7, DACH1, GGT6, TTC39A, RP11-531F16.3, PARD6B, CHD7, WBP11P1, KLRD1, NAP1L1P1, OCLN, PARP15, ZSWIM1, ARHGAP19, MRTO4, PRPF39, TNFRSF9, THOC2, DICER1,
ADIPOQ, CDKL1, WDR70, ZNF177, RPL7P23, PLEKHJ1, CHST5, CPNE3, BRD7P2, KIF27, FIRRM, DHX36, ATP5MGL, SMG1P7, LRTM1, SOX11, RP11-358L22.2, CATSPERG, COL27A1, HNRNPA2B1, SLC19A3, RBM39, EFNA5, GLI3, GRAMD4P3,
C6orf136, CTD-2554C21.2, SFRP1, TLE3, DNASE1L3, WEE1, SERTAD2, HLA-DQB1, FANCD2, RPL35P5, DIABLO, AC240274.1, PDK1, ZNF625, MEX3D, GARRE1, TMEM68, HMGB2, UAP1, CDC14B, RPL21P131, TRIM59, EEF1A1P12, LPIN3, PTBP2,
BCL10, C2orf68, RPS6P20, RP11-365F18.3, ZC3H4, ANP32E, UBE2C, SLC29A4, POLE3, LRP2BP, TSEN54, THUMPD1, C8orf44, AKR1B15, SBNO1, SRGAP2, MARVELD2, H3-5, SMAGP, KICS2, PAN3, LMOD3, SPC25, PTPN2, ZNF485,
CKS2, ZNF322, GGPS1, ZNF160, RP11-228M15.1, TMEM41A, RANBP2, RP11-24B13.2, CLN3, EIF3I, MCTP2, TUT4, FH, AC007040.11, MIXL1, ABCC3, B3GNT4, GPC3, BTBD19, ZNF738, SINHCAF, OR7E94P, RPL23AP87, CPAMD8, RPS24P8,
MFAP2, SLC37A2, LHFPL5, ARX, HNRNPA1, SIGLEC10, EIF4EP2, RO60, SEMA5A, GPX1P1, BRD7, CTD-2521M24.4, KLF3, NEK2, NBPF15, SIX3, SPATA4, CD46, CARD8, NIFKP4, INSR, FLT3LG, H3P6, NBPF20, OTX2

Transcription factor: PAX6 (paired box 6)
